Organism: Homo sapiens
Source: Harmonizome dataset GAD Gene-Disease Associations
Set type: disease
Association: gene-disease associations curated from genetic association studies
Measurement: genetic association by data aggregation from genome-wide association and other genetic association studies

Genes (47):
- ACE (angiotensin I converting enzyme)
- HTR2C (5-hydroxytryptamine receptor 2C)
- MTHFR (methylenetetrahydrofolate reductase)
- HTR7 (5-hydroxytryptamine receptor 7)
- ESR1 (estrogen receptor 1)
- RHAG (Rh associated glycoprotein)
- INSR (insulin receptor)
- MTR (5-methyltetrahydrofolate-homocysteine methyltransferase)
- DDC (dopa decarboxylase)
- IL1A (interleukin 1 alpha)
- MAOB (monoamine oxidase B)
- HTR1D (5-hydroxytryptamine receptor 1D)
- TYMS (thymidylate synthetase)
- HTR6 (5-hydroxytryptamine receptor 6)
- DRD3 (dopamine receptor D3)
- DRD4 (dopamine receptor D4)
- HTR1B (5-hydroxytryptamine receptor 1B)
- PGR (progesterone receptor)
- HTR5A (5-hydroxytryptamine receptor 5A)
- DIDO1 (death inducer-obliterator 1)
- SLC6A4 (solute carrier family 6 member 4)
- MTHFD1 (methylenetetrahydrofolate dehydrogenase, cyclohydrolase and formyltetrahydrofolate synthetase 1)
- HTR2A (5-hydroxytryptamine receptor 2A)
- MEP1A (meprin A subunit alpha)
- HTR3A (5-hydroxytryptamine receptor 3A)
- HTR1F (5-hydroxytryptamine receptor 1F)
- EDNRB (endothelin receptor type B)
- CACNA1A (calcium voltage-gated channel subunit alpha1 A)
- HTR1A (5-hydroxytryptamine receptor 1A)
- NNMT (nicotinamide N-methyltransferase)
- DBH (dopamine beta-hydroxylase)
- EFHC1 (EF-hand domain containing 1)
- HTR4 (5-hydroxytryptamine receptor 4)
- AR (androgen receptor)
- F5 (coagulation factor V)
- MTDH (metadherin)
- DRD5 (dopamine receptor D5)
- TPH1 (tryptophan hydroxylase 1)
- F2 (coagulation factor II, thrombin)
- SLC25A27 (solute carrier family 25 member 27)
- HTR1E (5-hydroxytryptamine receptor 1E)
- EDNRA (endothelin receptor type A)
- HTR2B (5-hydroxytryptamine receptor 2B)
- TNFRSF21 (TNF receptor superfamily member 21)
- SHMT1 (serine hydroxymethyltransferase 1)
- TNF (tumor necrosis factor)
- MAOA (monoamine oxidase A)

Gene list: migraine
A brain disease that is characterized by moderate to severe headaches, nausea, extreme sensitivity to light and sound and intense unilaterial throbbing or pulsing. (Human Disease Ontology, DOID_6364)
